GATA4 (GATA binding protein 4)
Homo sapiens, ChEA3 tissue library, adipose

Content: genes co-expressed with the factor in samples of this tissue

Co-expressed genes (300):
SLC30A8 MNX1 ACY3 CRYBA2 HNF4G CHGB GOLT1A FOXA3 NKX6-1 SERPINA3 SLC35F3 PRR15L CHRM3 VGF KIF12 IL22RA1 KIRREL2 CCNO FAAH2 CFTR TMPRSS2 NRTN IAPP PNLIP BHLHA15
AKR7A3 CELA2B PDIA2 KLK1 RP11-331F4.4 GNMT SST SLC30A2 BICDL2 SLC39A5 CELP CTRC SPINK1 NR0B2 SERPINA4 RBPJL CELA2A GCG PNLIPRP1 CLPS PRSS1 CTRB2 REG1A REG1CP INS
REG1B SYCN GP2 PNLIPRP2 PLA2G1B AQP12B REG3G CELA3A CTRB1 PRSS3P2 CELA3B PRSS2 CEL AQP12A CUZD1 CLDN10 CPA1 SERPINI2 GUCA1C GJB1 CHGA CPA2 OLFM4 AQP8 GLS2
AMY2A VTCN1 PRSS3P5 TMEM125 OVOL2 BRSK2 HPN PTF1A TRPV6 CD24 CPB1 CFC1 LLGL2 PPY SCML2P1 CASR ALDOB GSTA2 RAP1GAP FGL1 LEFTY1 DPEP1 RP11-709P2.1 AMBP KCNK16
CRB3 CAMSAP3 GATM KDF1 BSPRY SERPINA6 G6PC2 SFRP5 PRSS3P1 CTRL TMEM52 CLDN4 PCSK1N SLC43A1 KCNK5 CLDN3 ELMO3 LARGE2 PROM1 DERL3 RORC RP11-569D9.5 HGD RP11-407N17.3 MFSD6L
EPCAM FAM3B SCGB2A1 ERICH5 MYLK2 RBP1 ALB TACSTD2 CBLC KCNJ16 AC068831.17 RP11-468N14.5 TPRN NPHS1 KRT8 TECPR1 SMIM22 WNK2 PRSS8 KRTCAP3 SPINT1 XBP1 FXYD2 PRSS16 TMED11P
GRB7 RHOV EGF SEMA4B RP11-680E19.2 RIPK4 GC PRODH2 AP1M2 ELF3 TM4SF4 SPTBN2 FGFR3 RAB25 ARHGDIG HEYL ANKRD22 TMED6 EPO SLC4A4 AC243734.1 MAT1A REG4 PAIP2B NPM2
SPSB4 ITIH4 CLPSL2 PKHD1 REG3A HABP2 RFX6 ERO1B TRIM50 HNF1A GPRIN2 COMTD1 ENTREP2 CDX2 CTNND2 KIF1A LAD1 F11 PGGHG ABCC8 GGT6 KCNJ11 PDX1 SYT6 ELAPOR1
SHISAL2B IMPA2 UNC5CL RASSF7 CAMK2N2 SHC2 ERN1 CLDN7 RAB17 FA2H ERP27 CDH1 INAVA ESRP2 RP11-40A7.2 C1orf210 TTR PLXNA2 TMC4 UGT2B15 RP11-206P5.2 NPY ARSL FBXO2 SERPINB1
ESRP1 C1orf116 LSR FAM174B RP5-1187M17.10 SPATA2L NEURL3 CNKSR1 RNF186 INSM1 SYTL1 KSR1 TMEM70 NRG4 BNIP5 TNK1 HTR3A A1CF SCTR RP11-407P18.1 CHMP4C ENKD1 SDHDP1 RBBP8NL CHDH
HOOK1 ZNF98 C10orf120 ZNF710 EDN3 ANO9 NSUN7 MT1H DEFB1 MT1G CCDC187 GPRC5C SLC8A2 TBC1D30 PRSS3 TC2N NHSL3 EHF SLC44A3 SUSD4 FFAR1 RNF43 HEPACAM2 PCP2 HOMER2
PGBD5 DDIT4 CELF3 DLG3 CXCL17 SARDH SLC38A5 CCDC110 SERPINA5 TMEM51 ACSM3 RHOXF1P1 ILDR1 FGFR4 RTN4R CHRNB3 SOWAHB FOXA2 GRB10 P2RX1 RHOXF1P3 ENTPD8 PROX1 SLC38A8 RP4-809F18.1
